PMC4149353-pone.0102909.s008.xlsx-Cortex PD DOWN sig-Name
Homo sapiens, Enrichr library Rummagene signatures

Study: PMC4149353
Set type: gene sets mined from supplementary tables of open-access papers
Resource: https://rummagene.com/

Labelled down (805):
H4C5, DNAJB1, CA12, HLA-DQA2, APOBEC3G, ESM1, GJB2, NFE2, AGBL1, SDR42E1, ZNF880, NPNT, HBB, MS4A8, KLK8, FCGR2A, INSRR, SMTNL2, FXYD5, TRAM2, ITPRIP, CXCL1, HCAR2, MYH6, ACADL,
SOCS1, A4GALT, UPK1B, TRIM29, IL18, TRIM38, MAFF, DUOXA1, EDN2, SLC22A3, FOXC1, CCDC68, TMEM92, AGTR1, CLEC3B, SLC6A20, HLA-DOB, SULT1B1, DACT1, APOBEC3B, SPATA31A7, LONRF3, CSRNP1, CXCL10, ISLR,
ADAMTSL4, MMP14, WNT16, PRG4, B4GALT1, OLFML3, GDF15, IGFBP4, SLC6A4, BMP5, NOD2, SLC5A5, TSKU, NGF, KLF5, OASL, KCTD19, DSC3, SUSD2, AMY1B, KIAA1210, TMOD1, THSD4, ENPP6, SPINT1,
SULF1, AJUBA, PGM5, RDH10, NIPAL1, F10, TNFRSF1B, AHSP, PCOLCE2, GPX8, ZNF878, CAVIN1, MMP2, HSPB7, ASPN, EGFR, H4C13, SERPINB1, CAV1, PGR, VIM, FAM91A1, G0S2, TNFAIP8, SCTR,
APOBEC3D, KLK1, CXCL11, MCL1, MFAP5, LY6K, SCNN1B, DCLK3, AFAP1L1, SLC26A2, SPATA31A1, EPPK1, CXCL5, PRRX2, CPVL, PLEKHA4, PERP, ISG15, JAML, PRKAG2, EGR4, FBXO32, EVC, DLX3, FAT4,
POC1B-GALNT4, TFPI, BDKRB2, FGF7, IGFBP6, MUSTN1, SNED1, HCAR3, BMP6, RSAD2, FCGR2C, FOXL1, NFKBIZ, GPBAR1, USH1C, GAL, CYP3A5, SPATA31A5, LUM, COL8A2, CCL3L1, LTBP2, FOXD2, HAS1, PHETA2,
H4C15, KCNE4, PTGS2, ITIH3, APCDD1, TMEM100, EMP1, SULT1C2, SERPINB8, GATA5, CCR9, NDNF, SLC2A14, NFIL3, ECM2, SLC16A12, FGF18, RAB38, CAPN6, H4C1, FZD1, EYA1, ITIH2, MARCO, SLC10A6,
KDR, GPR183, GALR1, PDGFD, H2AC18, MYL9, TEC, OSR1, CCN1, AKR1B15, BHMT2, SLC6A13, FGD5, SCNN1A, GPC6, PPP1R3C, NET1, PRDM6, CXCL6, NID2, MEDAG, SLC35G1, H4C12, CCL26, ARL4D,
WWTR1, STEAP4, ACKR3, NR4A3, PTGFR, XPNPEP2, OMD, LCN2, WNT6, SSC4D, PTGER4, AQP12B, IL12A, CDON, EYA2, PDCD1, FCGR2B, ECSCR, LILRA5, AQP3, SLC22A2, HP, KCNJ13, CXCL3, CAPN12,
SLC47A2, BNC2, PADI4, SPATA31C1, FOXD1, EGR2, PKP1, COL8A1, KCNK15, PLA2G2A, CLMP, ADAM33, ILDR2, LEFTY2, GAL3ST2, POF1B, ATF3, MET, FOLR1, SFRP4, TFPI2, IL1RN, MUC1, SERPIND1, B4GALT4,
ISYNA1, FOSL1, TSPAN4, ITGA5, ACTA2, CHMP1B, AHCYL2, NXF2, LRIG3, SCUBE1, S100A10, CCN2, UBL4B, CTSK, CD300E, COL3A1, HBG2, GPR4, OR2T33, AOX1, CDH1, GATA6, GPRC5D, PRSS35, CNN1,
SIGLECL1, CLEC1A, SULT1E1, CLCNKA, KRT18, RBM47, IL6, LRRC71, CCL20, CA9, MXRA8, GCGR, HTRA3, ST6GALNAC2, CFH, IRF6, SVIL, CCDC71L, NIBAN1, MGP, EFHB, ZIC1, PTPN20, AMIGO2, PLA2G3,
ELOVL3, AQP12A, SULT1C3, EPHA2, COL15A1, SAMD9L, STK26, VCAM1, CRYGN, LOX, YBX3, SMAGP, C1S, MT2A, TFF3, EGFL6, PCSK9, F11, COXFA4L2, SOCS3, DUSP1, SIX3, DUSP5, SIX1, FNDC1,
HBD, CD7, TBC1D8, FKBP5, PODN, BCL3, ASPG, TM6SF2, CPXM1, ADAMTSL1, KCNMB1, ZFP36, NR4A1, CYBRD1, C2CD4A, SIX2, DSP, ERN1, TNFRSF18, BICC1, CAVIN3, KIF23, CYTIP, RBPMS2, LEPR,
PLBD1, TENT5A, FN1, SLFN11, EGFLAM, TAGLN2, LY6G6C, CDC50B, LPAR3, S100A4, CRABP2, DCN, PPIC, FOSL2, IER5, OGN, CD55, ARHGAP28, RFLNA, NT5E, SMCO3, ITK, CLIC6, GJB3, H4C4,
TFAP2B, ASS1, RNF152, ACSM3, ZC3H12A, RAB3IL1, TJP3, PDGFRL, KCTD14, GALNT4, ZNF136, STX11, CDC42EP5, MYH11, SLC47A1, MCOLN3, DES, SCARA5, MDK, ADAMTS15, LATS2, ALX4, HPSE2, MBOAT1, MLPH,
ZNF469, VAMP8, WIF1, MRAP, GPRC5C, OR2T12, INSIG1, OTOG, TMEM37, ACTRT3, CPA1, SERPINE1, PDE5A, SLC38A4, LRRC36, RNF133, GPHA2, CCDC80, CRYBB2, SPAG4, BMP4, MKNK2, AKR1B10, BAG3, C1QTNF12,
ITPR3, STRA6, ELF3, TWIST2, H4C8, KLRC4-KLRK1, ANPEP, KRT6C, CDC20B, TNFRSF11B, COPZ2, FMOD, IFIT3, B3GNT8, GNAL, SPATA31E1, COL2A1, WFDC10A, PHACTR2, OLFML2A, PPP1R15A, PTGER2, OLFML1, APOB, CNN2,
WEE1, ECEL1, ZNF333, HPR, FAM180A, DUSP2, FLVCR2, BTG2, PHLDB2, ARHGEF5, CYP2C18, TRH, EVC2, HAPLN3, FREM2, SLPI, COL1A2, KRT6B, TSPAN18, CEBPD, ALX1, HLA-DQA1, LAMC2, C7, TPM2,
NPAS4, SEMA3D, SLFN13, ACTG2, JUNB, JAM2, SELE, STIMATE, ALLC, SERPINH1, CYP4B1, LRRN4CL, PKP2, CPED1, SPATA31C2, TENT5C, ONECUT2, SLC4A4, ANXA2, CRIP1, PRAP1, FGR, GYPC, SLC26A7, PGF,
GLT8D2, PCOLCE, LGR6, CCRL2, ESPNL, NXF2B, H4C14, CCL3, GPC3, SLC13A5, EVA1C, GAS1, CDC42BPG, NPW, MEOX2, MYO3A, COLEC11, SGCA, TBX18, PTN, TWIST1, ELF4, BCL10, MPZL2, GBP2,
FGL2, SAMD11, ISG20, DKK1, ANO9, CXCL2, SEMA3C, GPR87, FHL5, HAAO, IGSF10, CLDN19, SPATA31A6, OLFML2B, CASQ2, AMY2A, FRZB, SERPING1, S100A11, RRAD, AKAP13, TMEM200B, SOAT2, LMNTD2, AGMO,
CYP2C19, H2AC19, PABPC4L, UGT3A1, SIK1, RASSF9, TGIF1, KRT13, UBE2C, CHRNB3, PDLIM7, TGFBI, ITGBL1, KLHDC7A, C2CD4B, TACC1, CREB3L2, TSC22D3, KDELR3, FBN2, METRNL, ECRG4, SALL4, LYPD3, LDLR,
GBP3, HFE, RAB11FIP1, COL1A1, SFRP2, CCND1, FOS, C5AR1, SLC7A2, FAM124B, PLP2, LARGE2, H2AC20, RHOD, FMO1, AMY2B, TIMP1, CA1, ABRA, MFAP4, PLN, RGS2, STING1, SLC9A2, CHODL,
ADAMTSL3, SCUBE3, ID1, TBX15, NEUROD1, SBNO2, MRGPRF, TUBA1C, FOXO1, PTGDR, IGFBP5, IGFBP2, SPTA1, TNNC1, UACA, BPI, PGAM1, BHLHE40, DNASE1L3, SSTR2, ABI3BP, KRT6A, KRT19, SPATA31A3, VEGFA,
FAM20A, UGT3A2, HELZ2, SOD3, SULT1C4, HBG1, FER1L6, EGR1, C2, WNT7B, C1QTNF7, MYBPC2, ZIC4, FZD7, CHST4, ADAMTS12, APOBEC3F, KRT14, PTPN13, SLC9B2, SLC13A4, UAP1, FMO4, THBS1, TUBB6,
PLCD4, CRYBG2, CPXM2, AMY1C, CES1P1, KLK10, HMOX1, ERCC6L, NIBAN2, PROSER2, SPTLC3, SLC22A8, SELP, MUC5B, MFAP2, DISP1, SLC46A2, FOXC2, H4C16, HSD3B2, SLC22A6, H1-3, DAB2, CREM, PGAM4,
SMOC2, KRT16, ASTL, PALMD, CDH11, MRC2, PLA2R1, GJB6, SYT2, GPRC5A, SDC2, NNMT, CCL3L3, ADGRA2, NAMPT, IGF2BP2, MOCOS, ALX3, SLC6A3, OAS1, H4C11, CLCNKB, CCL18, COL14A1, NCCRP1,
USP53, H4C3, PMEL, SLC2A3, CNGB1, SLC19A2, C5AR2, ITGA10, ACOT6, ANXA2P2, MISP, DDX43, DSC1, GADD45B, NAGS, ENPP1, TXNIP, TAGLN, ANGPTL7, CFB, CES1, TNFAIP3, HSD3B1, RIPK4, PAPPA,
PDLIM1, CNGA3, SIGLEC24P, LIF, FRK, CAPN9, RREB1, PRELP, H4C6, EPS8L1, KLF4, WFIKKN2, TAS2R14, ZIC2, JAG1, FMO2, DSG2, RARRES1, WFDC10B, ANXA1, CLIC3, CYP2C9, SLC16A5, SIGLEC1, ASIP,
CPZ, NSUN7, ENPEP, AREG, TFCP2L1, ADGRG2, ARHGAP10, GJA3, TCN2, GADL1, SLC2A10, MT1X, F13A1, HPD, TBX1, IZUMO1R, CYP1B1, ANO6, PRSS21, LRRC8E, PEAR1, CRABP1, FOXI2, P2RX6, FHIP1A,
KLF2, H4C2, CCL19, COL6A3, AMY1A, HMCN1, ADAM12, KLRK1, H4C9, ADORA2B, CLCF1, PTGDS, KCNK5, CEMIP, TGFB1I1, MUC4, WDR86, CHMP4C, KCNJ16, TP63, DEFB1, OR2T8, VGLL3, NTS, PAQR5,
FOSB, APOBEC3H, CLIC1, BMP1, GBP1
